# 17823238-TableS4a

Organism: Homo sapiens
Source: Harmonizome dataset GeneSigDB Published Gene Signatures
Set type: PubMedID
Association: gene-PubMedID associations by PubMedID of publication reporting gene signature
Measurement: association by data aggregation

Genes (220):
CKLF, NGF, CX3CL1, CXCL9, INHBA, ITGB1, CCL11, NRG3, CXCL5, WNT5A, TAC1, FGF16, TNFSF4, WNT5B, ITGA10, LAMA3, CSF2, WNT8B, NUDT6, ESM1, DLK1, CCL2, TNFSF18, CNTF, IGFBP4,
ATRN, ANGPTL4, ANGPTL2, AGGF1, IL17D, IL15, CLEC11A, NDP, ITGA11, VEGFA, NPPC, IL13, FBRS, IL17A, ANGPTL6, FST, LAMC3, IFI35, LAMA4, VEGFD, GREM2, BTC, CD70, INSL5, INSL6,
NTN3, SST, EGF, WNT3, IL4, IL6, FSTL3, BMP4, POMC, FGF9, THBS2, WNT9A, NRTN, IL11, GDF3, FGF19, VEGFB, TRH, THBS1, BMP3, NMB, TMEFF1, LAMA5, PDGFA, EFEMP1,
FGF3, GDF7, LIF, FGF5, TYMP, PLAT, ITGAE, GAS7, IL24, IGF2BP3, CXCL14, ANGPT1, GDF15, IL1B, IL18, EMP1, EFNB1, IGF1, FGF22, DLL1, CEACAM1, CMTM4, LAMB2, CCL25, EFEMP2,
GDF9, ANGPT4, IGF2BP1, FASLG, RHBDF1, BMP2, IL12A, DLL3, EREG, JAG1, PXN, FLT3LG, SPP1, AMH, PTH, PDGFD, PDGFC, GDNF, OGN, IFNK, CMTM7, HGF, BMP7, FSTL1, BDNF,
FGF23, KITLG, IGFBP5, SPRY2, CCL4, IL12B, GAS6, PPBP, TGFB3, CCL22, IGF2BP2, CXCL13, CCL7, GRN, FGF18, GFI1, XCL1, ANGPT2, BMP10, HDGFL2, APOE, WNT2B, CCL28, GFER, IGFBP7,
BMP1, GIP, ACKR2, DTX2, GDF10, CCN2, MFGE8, NELL2, VIP, CMTM3, TNFSF11, DNER, INS, WNT2, LEFTY2, TGFA, LAMB1, LAMA2, TNFSF13B, CXCL12, IL7, ITGAL, IL36B, CNMD, TGFBI,
CCL17, JAG2, WNT10B, LECT2, FGF2, TNC, CTF1, EDF1, FSHB, TGFB1, GDF5, NTS, MDK, CCL5, CXCL16, CCL19, VEGFC, ARTN, CXCL1, NENF, CMTM6, CMTM8, SDF2, EDN1, GHITM,
CSF1, EDN2, ANGPTL1, IGFBP2, LEFTY1, TGFB2, IGFBP6, GDF6, NTNG1, GREM1, IL5, HDGF, HBEGF, IGFBP3, PTN, FGF10, NEO1, FGF13, IL36G, CXCL11

Study: PMID:17823238
Link: http://genesigdb.org/genesigdb/signaturedetail.jsp?signatureId=17823238-TableS4a
